Transitional Cell Carcinoma In Situ
Homo sapiens, Harmonizome dataset DisGeNET Gene-Disease Associations

Link: https://www.disgenet.org/browser/0/1/0/C0334267
Set type: disease
Association: gene-disease associations curated from genetic association studies
Measurement: genetic association by data aggregation from genome-wide association and other genetic association studies

Genes (14):
- CISH (cytokine inducible SH2 containing protein)
- DES (desmin)
- CDKN2A (cyclin dependent kinase inhibitor 2A)
- ERBB2 (erb-b2 receptor tyrosine kinase 2)
- SOCS1 (suppressor of cytokine signaling 1)
- LIAT1 (ligand of ATE1)
- AMACR (alpha-methylacyl-CoA racemase)
- RRM2 (ribonucleotide reductase regulatory subunit M2)
- CEACAM1 (CEA cell adhesion molecule 1)
- SFXN1 (sideroflexin 1)
- KRT14 (keratin 14)
- GATA3 (GATA binding protein 3)
- KRT20 (keratin 20)
- TP53 (tumor protein p53)
